GO term: modulation of inhibitory postsynaptic potential
Species: Homo sapiens
Database: Gene Ontology annotations
Description: Any process that modulates the frequency, rate or extent of inhibitory postsynaptic potential (IPSP). IPSP is a temporary decrease in postsynaptic membrane potential due to the flow of negatively charged ions into the postsynaptic cell. The flow of ions that causes an IPSP is an inhibitory postsynaptic current (IPSC) and makes it more difficult for the neuron to fire an action potential.
Identifier: GO:0098828
Synonyms: regulation of inhibitory postsynaptic potential
Parent terms: is a regulation of signal transduction; is a regulation of nervous system process; is a regulation of membrane potential
Regulates: regulates inhibitory postsynaptic potential
Child terms with annotated genes: positive regulation of inhibitory postsynaptic potential (7)
Aspect: biological process
Evidence codes: IEA electronic annotation

Genes annotated directly (2):
- PNOC (prepronociceptin): involved in, IEA
- CHRNA2 (cholinergic receptor nicotinic alpha 2 subunit): involved in, IEA

Further genes annotated to more specific terms (7):
- RIMS1 (regulating synaptic membrane exocytosis 1)
- NTSR1 (neurotensin receptor 1)
- RIMS2 (regulating synaptic membrane exocytosis 2)
- NLGN2 (neuroligin 2)
- UNC13B (unc-13 homolog B)
- ABAT (4-aminobutyrate aminotransferase)
- ELOVL4 (ELOVL fatty acid elongase 4)
